Compounds and their targets, Probes & Drugs
Organism: Homo sapiens

MASTL-IN-4: MASTL (biochemical pActivity 9.15)
MASTL-IN-2: MASTL (cellular pActivity 9.24)
MASTL-IN-1: MASTL (inhibitor; biochemical pActivity 10.52; cellular pActivity 8.52)
L-2-Amino-4-Methoxy-Cis-but-3-Enoic Acid: MAT1A (biochemical pActivity 4.25)
FIDAS-3: MAT2A (biochemical pActivity 5.31); KCNH2 (cellular pActivity 4.49)
FIDAS-5: MAT2A (biochemical pActivity 5.68); KCNH2 (cellular pActivity 4.3)
PF-9366: MAT2A (biochemical pActivity 6.57; cellular pActivity 6.38)
AGI-41998: MAT2A (biochemical pActivity 7.25; cellular pActivity 7.56)
AGI-24512: MAT2A (biochemical pActivity 7.57; cellular pActivity 7.24)
SCR-7952: MAT2A (biochemical pActivity 7.64)
MAT2A inhibitor 3: MAT2A (biochemical pActivity 7.78; cellular pActivity 6.77); PRMT5 (biochemical pActivity 7.6)
IDE397: MAT2A (biochemical pActivity 7.87)
MAT2A inhibitor 5: MAT2A (biochemical pActivity 7.96; cellular pActivity 7.13)
AGI-43192: MAT2A (cellular pActivity 7.68)
AG-270: MAT2A (inhibitor; biochemical pActivity 7.51)
ZS34: MAT2A (inhibitor; biochemical pActivity 7.86)
Mycro 3: MAX (biochemical pActivity 4.4); MYC (biochemical pActivity 4.4)
PD146665: MAX (biochemical pActivity 4.52); MYC (biochemical pActivity 4.52)
sAJM589: MAX (biochemical pActivity 5.75); MYC (biochemical pActivity 5.75)
VPC-70063: MAX (cellular pActivity 5.05); MYC (cellular pActivity 5.05)
PD233157: MAZF (biochemical pActivity 4.75); ALDH1A1 (biochemical pActivity 6.1)
BACITRACIN: MAZF (biochemical pActivity 5.33)
CARBON MONOXIDE: MB (inhibitor)
WAY-234636: MBD2 (biochemical pActivity 5.21; cellular pActivity 5.21)
KCC-07: MBD2 (biochemical pActivity 5.81; cellular pActivity 5.81)
CP13: MBNL1 (biochemical pActivity 10.96)
CDDO-TFEA: MBOAT4 (biochemical pActivity 4.36; cellular pActivity 4.36)
CDDO-Im: MBOAT4 (biochemical pActivity 4.42; cellular pActivity 4.42); CCR6 (biochemical pActivity 4.94)
CDDO-EA: MBOAT4 (biochemical pActivity 5.1; cellular pActivity 5.1)
PD128290: MBOAT4 (biochemical pActivity 7.19)
Ghrelin (rat) (trifluoroacetate salt): MBOAT4 (cellular pActivity 5.16)
WAY-337915: MBTD1 (biochemical pActivity 4.43); L3MBTL1 (biochemical pActivity 4.28)
compound 7b [PMID: 17583500]: MBTPS1 (inhibitor; biochemical pActivity 8.1; cellular pActivity 8.1)
N-(2-Naphthyl-methyl)-tryptamin: MC1R (biochemical pActivity 4.8); MC3R (biochemical pActivity 4.23); MC5R (biochemical pActivity 4.85)
C(his-D-phe-arg-trp-Aoc): MC1R (biochemical pActivity 8.33); MC4R (biochemical pActivity 8.33)
C(his-D-phe-arg-trp-Ahp): MC1R (biochemical pActivity 8.37); MC4R (biochemical pActivity 8.37)
C(his-L-phe-arg-trp-Aoc): MC1R (biochemical pActivity 9.28); MC4R (biochemical pActivity 9.28)
C(his-D-phe-arg-trp-Ahx): MC1R (biochemical pActivity 9.38); MC4R (biochemical pActivity 9.38)
C(his-D-phe-arg-trp-Abu): MC1R (biochemical pActivity 9.77); MC4R (biochemical pActivity 9.77)
PD184312: MC1R (cellular pActivity 6.15); MC5R (cellular pActivity 6.64); MC3R (cellular pActivity 7.64)
